Type 1 diabetes mellitus_pancreatic islet_GSE2254
Homo sapiens, Harmonizome dataset GEO Signatures of Differentially Expressed Genes for Diseases

Study: GSE2254
Link: http://www.ncbi.nlm.nih.gov/geo/query/acc.cgi?acc=GSE2254
Set type: disease perturbation
Association: gene-disease associations by differential expression of gene following disease perturbation
Measurement: gene expression by microarray

Increased expression (300):
SERPINA3, SLC2A1, CDC42EP4, CMTM4, LNX1, ORC1, FOXB1, IGFBP4, PEX19, PRDM5, TNFSF4, BRIX1, STC1, ULK2, HPCAL1, VAMP2, TSPAN4, SEPTIN6, TRPC1, GRIK2, CLEC16A, ACSL1, RASGRF1, MMP15, UTP20,
CCL11, DAD1, SOX6, DUSP2, TSG101, CHRNB1, GNA14, CD82, NEK6, ADGRA3, OMD, NPR3, IL7, DKK1, SIRPA, FER, PHLDA3, NR2C1, VIP, CSRP3, FICD, ASTN1, PTPRZ1, GLA, ATE1,
GPR137B, NGF, SMYD2, C2CD2, MKRN3, PHOSPHO2, PFKFB3, DHRS7B, RAB23, GCNT2, LIMD2, CSTB, NPAS2, ST3GAL1, CLCN5, INSIG1, DNM3, MMP3, TUBB6, PDGFRA, SULT1C3, NAA11, MRPL11, KRT25, CYP26A1,
NTPCR, C2, CLVS1, FBN1, TAL1, IDE, CTSC, CLN3, CSNK1D, LYVE1, POMT1, PACRGL, C1R, SORBS1, NDFIP2, ZRSR2, RAB31, UBAP2, LHX9, LARP7, MARCKSL1, DARS1, COX18, MRPL42, SC5D,
EPHA3, ZNF398, B3GALT1, MPG, GRK5, CNIH4, MYORG, EIF4E2, NDRG4, SLC7A3, PHLDA1, MYCBP, CSF1, SLC12A3, DBN1, B3GALNT2, PARM1, SLCO3A1, MAFG, SGCG, UFD1, IMPA2, LDHB, ZNF436, NR5A2,
FBXO6, NEURL4, BAX, CD320, STAB1, ESS2, BCAS2, MRPL49, SLC16A2, HESX1, CRABP1, RIT1, FRK, BMP10, RASGRP1, KHK, SLC11A1, LAMA3, ROBO3, MAP2K6, CANT1, HSPB8, TET1, IL18BP, PDXDC1,
CHCHD2, DMP1, MMP17, PTPN12, REEP1, MEOX1, FABP6, IDH3A, IKBKE, MAB21L2, THOP1, THAP12, AEBP1, RBM6, KIT, BABAM1, NR3C1, ABCC9, BCL7C, WARS1, RIMKLB, IDUA, DMC1, CYB5R1, TEN1,
BET1, APIP, LAP3, PLP1, NUP93, SNCG, TSEN15, SERPINA5, IL12B, ZFAND2A, CIDEA, KCNAB1, NIPSNAP1, TRAFD1, FAM50B, MPV17, CD4, IFRD2, ADCYAP1, CMTM3, SPA17, RRAGD, CER1, CR2, MYOM1,
SHMT1, TNFRSF21, PDCD6IP, GRPR, TCF19, PTPRG, TMEM268, NUFIP1, RXYLT1, LGALS3BP, IFITM3, IL2RG, SCN8A, ANKRD40, GSC, SELP, LOC100129361, MYH11, MCM10, ZDHHC6, NPL, MRPS5, CLIP1, PPP5C, SNAPC3,
GARIN2, GALC, PIGQ, LONP1, VEGFC, TM2D1, TPRA1, MMP10, LSS, ZNF316, PTH1R, PTPRJ, DOK1, PEX13, ZFR2, STARD3, NBN, DYRK1A, METTL3, GRIK1, DHX15, YAP1, PAM16, GAS6, FOXD1,
LAMA4, LRRC8C, STMN2, SRPK1, PAWR, SLC41A1, MLF1, ZNF260, ENTPD1, BLVRA, VAC14, LDB1, ABHD5, TENT5A, GNRHR, HNRNPAB, ANGPT2, AGTRAP, TGM2, NCK1, NFU1, RRM2, ARL2, PTGS1, TNFRSF9,
FKBPL, ZMAT3, DPH5, ASNS, EXT1, A2M, HSD3B7, TRAPPC5, SMARCAD1, SCN9A, EREG, NSMCE3, KLF9, SLC12A4, LIG3, PEG10, CAMSAP1, CDKN1A, MRPL41, PI4KA, TTC7B, ZWINT, ELOVL2, PCID2, CHL1

Decreased expression (300):
RABEPK, TMEM129, ZNF746, NRG3, EPHA7, FHDC1, GSDME, CENPE, IKBKB, DPEP1, NUMA1, C1QTNF3, TLE4, PPEF2, MYCN, GUCY2C, UBE2T, PARD3, DNASE1L2, RSPO2, SCAF8, ZNF503, VSNL1, GLP2R, AKR1E2,
CCDC28B, AREG, FGF18, UBE2O, MYH6, HEMGN, CNTN3, KPNA6, HIPK2, FOXC1, ATRX, ELAVL2, AMBRA1, GSTK1, ZNF282, DHFR, CORIN, TIMM9, GUF1, MEF2C, MKNK2, GCSAM, MTMR14, ABCB10, NAT1,
COL4A5, HSD3B2, WNT10B, MYBL1, TCF20, NMT2, RBKS, KIF22, SEMA3A, APBB2, VCP, CMKLR1, YJU2, PLA2R1, CAD, ENDOU, RUSC1, DHCR24, KLF17, FABP9, TRAF5, GTF3C4, WWP2, SH3GLB1, FGF7,
KPNA4, ASL, EIF2AK2, HNF4G, SERPINB1, BTC, GPR143, KCNAB3, CHERP, TGFA, SKIC2, ZFP30, RIC8A, RNASEH1, GLDC, KDM5D, AADAT, DBNL, ADAM12, SLC22A4, QRICH1, ZNF638, WDFY2, PLCG2, KCNA4,
PMPCA, GJB6, GATA6, MMS19, SNW1, HAO2, SLC29A1, FMO5, CLDN6, KCNJ2, TERF2IP, MELK, GOLGA2, EMC10, LPIN2, MMP8, APOF, ITPR2, CCN4, PTDSS2, OCA2, SYCP1, RBM26, ITGA4, H2BC1,
MRC1, IL13RA2, NACA, RPS15, IVD, NEO1, SEPTIN10, SLC25A44, ELL, TRDMT1, TRIM47, SNTB1, ADGRE1, NCOR2, DNAAF11, RFC3, APLP1, HS2ST1, RYR1, MCOLN1, TUFM, TIPIN, GABRG1, SPOCK1, NAALAD2,
PSTPIP2, TBX3, KCNAB2, GALM, ADA, TIMM8B, SAP30, MNAT1, ID3, CRKL, EDIL3, TENM2, NHERF1, CTDSP2, NFYC, NCOA3, BUB1, CDX4, SMAD7, ORMDL1, BOD1L1, PREP, SNAI2, USP12, NCF2,
CDK14, C1orf105, RGS11, KPNB1, CD7, TADA3, RPTN, AOC3, TMEM222, ODF2L, RAG2, PYGB, HSF2, TXNRD2, MTOR, DPP4, MOGAT2, EPHA5, COL19A1, OSBP, AP1G2, TSC1, H1-6, IKZF1, NFIL3,
CACNA1E, CAMK2D, SWAP70, PON1, ACP1, RAB3IP, AP2A2, KRT77, KCNJ3, ACYP2, TMEM70, CXCR3, SDF2, SH3RF1, CYTH1, PCLAF, ACVR2A, FLT3, SLC10A1, STK38, TMEM98, MYL4, TRMT10A, SLC6A8, S100A10,
ADCK1, CCNJ, RPL37A, NEFL, SKA2, CD22, AQR, HDAC7, HSD3B1, CSK, LRP6, GABPB1, IFNGR1, SCAF11, HAPLN1, PHF7, FGFR2, SNX17, RAB3IL1, FNTB, PDPN, ST7-AS2, FAF1, NDUFA6, PTPRA,
KIFC3, EEPD1, CD72, NAV1, SLPI, ZPBP, BMP8A, MEIG1, OR2S2, IRX3, TTK, ELOA, GRWD1, SLC25A5, CMC4, UMOD, MAP3K3, CAMLG, FANCM, NET1, SH2B3, NRL, SRPK3, SYNJ2, STYX,
ADCY9, ALOX15B, RBM15, SNRNP27, COIL, H3C3, BPIFB1, SLC4A8, ENTREP3, NDP, ATP5MJ, RNPEPL1, KCTD9, H2AX, ZNF277, CD36, PADI2, ZFP2, CFTR, TSPAN6, USP22, ALDH1A3, USP29, NDUFA13, ESYT1
